microRNA set: nitrogen compound transport (GO:0071705)
Species: Homo sapiens
Database: miEAA, GO Annotations indirect mature

microRNAs (92):
hsa-miR-23a-3p hsa-miR-943 hsa-miR-5011-5p hsa-miR-382-5p hsa-miR-105-5p hsa-miR-4437 hsa-miR-6829-3p hsa-miR-421 hsa-miR-921 hsa-miR-8485 hsa-miR-4789-3p hsa-miR-6857-3p hsa-miR-3620-5p hsa-miR-3174 hsa-miR-4477a hsa-miR-3688-3p hsa-miR-7853-5p hsa-miR-4639-5p hsa-miR-122b-5p hsa-miR-484 hsa-miR-375-3p hsa-miR-4674 hsa-miR-6881-3p hsa-miR-548x-5p hsa-miR-6079
hsa-miR-3128 hsa-miR-5680 hsa-miR-1256 hsa-miR-548g-5p hsa-miR-3121-5p hsa-miR-6124 hsa-miR-4448 hsa-miR-6868-5p hsa-miR-300 hsa-miR-134-5p hsa-miR-603 hsa-miR-7111-3p hsa-miR-6833-3p hsa-miR-3163 hsa-miR-513c-5p hsa-miR-4709-5p hsa-miR-190a-3p hsa-miR-196a-5p hsa-miR-877-3p hsa-miR-3941 hsa-miR-19b-3p hsa-miR-5588-5p hsa-miR-548aj-5p hsa-miR-1468-3p hsa-miR-6740-5p
hsa-miR-6780a-3p hsa-miR-5197-5p hsa-miR-423-5p hsa-miR-340-5p hsa-miR-329-3p hsa-miR-3671 hsa-miR-548c-3p hsa-miR-4453 hsa-miR-514b-5p hsa-miR-320a-3p hsa-miR-3606-5p hsa-miR-4720-5p hsa-miR-7109-3p hsa-miR-3118 hsa-miR-4538 hsa-miR-6873-3p hsa-miR-335-5p hsa-miR-3148 hsa-miR-27b-5p hsa-miR-3126-3p hsa-miR-6791-3p hsa-miR-1587 hsa-miR-92a-3p hsa-miR-548as-3p hsa-miR-362-3p
hsa-miR-19a-3p hsa-miR-3663-3p hsa-miR-27a-3p hsa-miR-4768-5p hsa-miR-548f-5p hsa-miR-186-5p hsa-miR-151a-3p hsa-miR-4499 hsa-miR-96-5p hsa-miR-4694-3p hsa-miR-381-3p hsa-miR-548aw hsa-miR-3662 hsa-miR-6782-3p hsa-miR-3976 hsa-miR-607 hsa-miR-4799-3p
